Organism: Mus musculus
Source: TransmiR v3, ChIP-seq

Level 1: binding at a predicted promoter (30):
mmu-let-7c-2, mmu-mir-3473d, mmu-mir-7a-1, mmu-mir-8105, mmu-mir-5103, mmu-let-7b, mmu-mir-1934, mmu-mir-146b, mmu-mir-6350, mmu-mir-1271, mmu-mir-9-3, mmu-mir-128-1, mmu-mir-503, mmu-mir-101c, mmu-mir-21a, mmu-mir-1893, mmu-mir-195a, mmu-mir-7056, mmu-mir-6393, mmu-mir-322, mmu-mir-5620, mmu-mir-351, mmu-mir-7065, mmu-mir-497b, mmu-mir-7227,
mmu-mir-497a, mmu-mir-1941, mmu-mir-193b, mmu-mir-3062, mmu-mir-365-1

Level 2: binding at a promoter supported by high-throughput data (21):
- mmu-mir-6944
- mmu-mir-1982
- mmu-mir-7036a
- mmu-mir-5621
- mmu-mir-6947
- mmu-mir-7024
- mmu-mir-3068
- mmu-mir-7654
- mmu-mir-7073
- mmu-mir-3064
- mmu-mir-6984
- mmu-mir-140
- mmu-mir-7651
- mmu-mir-5125
- mmu-mir-6898
- mmu-mir-7237
- mmu-mir-101b
- mmu-mir-3061
- mmu-mir-686
- mmu-mir-7090
- mmu-mir-8112

Transcription factor: Msl2 (MSL complex subunit 2)
